Phenotype: decreased susceptibility to type III hypersensitivity reaction
Species: Mus musculus
Database: Mouse Genome Informatics, Mammalian Phenotype annotations of single-gene genotypes
Description: less likelihood of or resistance to developing tissue injury mediated by immune complexes; generally involves immune complexes formed in the blood via Abs encountering circulating Ag; Ag-Ab complexes then deposit in tissues (especially blood vessels and glomeruli), induce complement activation, and result in tissue injury
Identifier: MP:0005614
Synonyms: decreased susceptibility to immune complex mediated hypersensitivity; increased resistance to immune complex mediated hypersensitivity; increased resistance to type III hypersensitivity reaction; reduced susceptibility to type III hypersensitivity reaction
Parent terms: is a abnormal type III hypersensitivity reaction; is a decreased acute inflammation

Genes whose perturbation gives this phenotype (2):
- Ccl3 (C-C motif chemokine ligand 3): Ccl3<tm1Unc>/Ccl3<tm1Unc> PMID:15517609
- Ccr1 (C-C motif chemokine receptor 1): Ccr1<tm1Gao>/Ccr1<tm1Gao> PMID:15517609
